Organism: Sus scrofa
Source: Gene Ontology annotations
Aspect: biological process
Evidence codes: IBA biological aspect of ancestor; IEA electronic annotation

Genes annotated directly (1):
- PRF1 (perforin 1): involved in, IBA; IEA

Genes annotated directly: involved in, IEA (6):
LOC110255205, RELA, LAPTM5, DLEC1, LOC100621521, DAPK1

GO term: defense response to tumor cell
Reactions triggered in response to the presence of a tumor cell that act to protect the cell or organism.
Identifier: GO:0002357
Parent terms: is a response to tumor cell; is a defense response
